# NAD+ biosynthetic process via the salvage pathway

Organism: Danio rerio
Source: Gene Ontology annotations
Aspect: biological process
Evidence codes: IBA biological aspect of ancestor

The chemical reactions and pathways resulting in the formation of nicotinamide-adenine dinucleotide (NAD+) from vitamin B3 derivatives (including nicotinic acid (NA) and nicotinamide (NAM)), beta-nicotinamide D-ribonucleotide (NMN), nicotinamide riboside (NR) or nicotinate riboside (NAR), without de novo synthesis.

Genes annotated directly: involved in, IBA (5):
- nmnat2 (nicotinamide nucleotide adenylyltransferase 2)
- pnp6 (purine nucleoside phosphorylase 6)
- nmnat1 (nicotinamide nucleotide adenylyltransferase 1)
- nmnat3 (nicotinamide nucleotide adenylyltransferase 3)
- naprt (nicotinate phosphoribosyltransferase)

Identifier: GO:0034355
Synonyms: NAD biosynthetic process via the salvage pathway; NAD salvage; NAD salvage pathway
Parent terms: is a NAD+ biosynthetic process; is a pyridine nucleotide salvage; is a purine nucleotide salvage
